Acral overgrowth
Homo sapiens, Human Phenotype Ontology gene annotations

Excessive growth of hands and feet (predominantly due to soft tissue swelling). Typical manifestations include shoe size increase, foot enlargement, glove tightness, and hand enlargement.

Identifier: HP:0033794
Synonyms: Acral enlargement; Acral hypertrophy; Acromegalic growth
Parent terms: is a Growth abnormality

Genes with this phenotype in their diseases (7):
- PLAAT3 (phospholipase A and acyltransferase 3): lipodystrophy, familial partial, type 9 (OMIM:620683, 4/7)
- PIK3CA (phosphatidylinositol-4,5-bisphosphate 3-kinase catalytic subunit alpha): CLOVES syndrome (ORPHA:140944, occasional)
- GPR101 (G protein-coupled receptor 101): Acromegaly (ORPHA:963, very frequent); Chromosome Xq26.3 Duplication Syndrome (OMIM:300942, 8/12)
- GNAS (GNAS complex locus): pituitary adenoma 3 (OMIM:617686); McCune-Albright syndrome (OMIM:174800)
- AIP (AHR interacting HSP90 co-chaperone): Acromegaly (ORPHA:963, very frequent); growth hormone secreting pituitary adenoma 1 (OMIM:102200, 2/4)
- PRKAR1A (protein kinase cAMP-dependent type I regulatory subunit alpha): Carney complex, type 1 (OMIM:160980, 6/10)
- CAVIN1 (caveolae associated protein 1): congenital generalized lipodystrophy type 4 (OMIM:613327, 2/5)
